# TG(18:1(9Z)/20:2n6/o-18:0)

Organism: Homo sapiens
Source: Harmonizome dataset HMDB Metabolites of Enzymes
Set type: metabolite
Association: protein-metabolite associations by manual literature curation
Measurement: association by literature curation

Genes (34):
- CD36 (CD36 molecule (CD36 blood group))
- CPT2 (carnitine palmitoyltransferase 2)
- MOGAT1 (monoacylglycerol O-acyltransferase 1)
- PNPLA4 (patatin like domain 4, phospholipase and triacylglycerol lipase)
- DGAT1 (diacylglycerol O-acyltransferase 1)
- CETP (cholesteryl ester transfer protein)
- SLC27A1 (solute carrier family 27 member 1)
- APOA1 (apolipoprotein A1)
- LIPF (lipase F, gastric type)
- DGAT2 (diacylglycerol O-acyltransferase 2)
- APOC3 (apolipoprotein C3)
- MTTP (microsomal triglyceride transfer protein)
- LPL (lipoprotein lipase)
- PNLIP (pancreatic lipase)
- PLB1 (phospholipase B1)
- APOB (apolipoprotein B)
- MOGAT2 (monoacylglycerol O-acyltransferase 2)
- LIPE (lipase E, hormone sensitive type)
- LIPC (lipase C, hepatic type)
- PNPLA3 (patatin like domain 3, 1-acylglycerol-3-phosphate O-acyltransferase)
- MGLL (monoglyceride lipase)
- APOA5 (apolipoprotein A5)
- CPT1B (carnitine palmitoyltransferase 1B)
- CPT1A (carnitine palmitoyltransferase 1A)
- PNLIPRP1 (pancreatic lipase related protein 1)
- PNLIPRP2 (pancreatic lipase related protein 2 (gene/pseudogene))
- CEL (carboxyl ester lipase)
- MOGAT3 (monoacylglycerol O-acyltransferase 3)
- P4HB (prolyl 4-hydroxylase subunit beta)
- LIPA (lipase A, lysosomal acid type)
- APOE (apolipoprotein E)
- LIPG (lipase G, endothelial type)
- APOA4 (apolipoprotein A4)
- CES1 (carboxylesterase 1)

Link: http://www.hmdb.ca/metabolites/HMDB50060
